Organism: Mus musculus
Source: Mouse Genome Informatics, Mammalian Phenotype annotations of single-gene genotypes

Genes whose perturbation gives this phenotype (27):
- Agrn (agrin): Agrn<tm1Jrs>/Agrn<tm1Jrs> PMID:8653788
- Cacna1s (calcium channel, voltage-dependent, L type, alpha 1S subunit): Cacna1s<mdg>/Cacna1s<mdg> PMID:6692971; Cacna1s<mdg>/Cacna1s<mdg> PMID:7286424
- Chat (choline O-acetyltransferase): Chat<tm1.1Jrs>/Chat<tm1.1Jrs> PMID:12441053
- Chrna1 (cholinergic receptor nicotinic alpha 1 subunit): Chrna1<tm1Klee>/Chrna1<tm1Klee> PMID:20498043
- Clip3 (CAP-GLY domain containing linker protein 3): Clip3<tm1.1Ics>/Clip3<tm1.1Ics> PMID:23482493
- Dok7 (docking protein 7): Dok7<tm1Yyam>/Dok7<tm1Yyam> PMID:16794080
- Ecel1 (endothelin converting enzyme-like 1): Ecel1<tm1Hiki>/Ecel1<tm1Hiki> PMID:20484637
- Eef1a2 (eukaryotic translation elongation factor 1 alpha 2): Eef1a2<wst>/Eef1a2<wst> PMID:15835265
- Elp1 (elongator complex protein 1): Elp1<tm1.2Id>/Elp1<tm1.2Id> PMID:22922231
- Epha4 (Eph receptor A4): Epha4<Gt(PST038)Byg>/Epha4<Gt(PST038)Byg> PMID:16600854
- Etv1 (ets variant 1): Etv1<tm1Tmj>/Etv1<tm1Tmj> PMID:11891988; Etv1<tm2Tmj>/Etv1<tm2Tmj> PMID:11891988
- Etv4 (ets variant 4): Etv4<tm1Arbr>/Etv4<tm1Arbr> PMID:12372283
- Gars1 (glycyl-tRNA synthetase 1): Gars1<Nmf249>/Gars1<+>; Gars1<C201R>/Gars1<+> PMID:19470612
- Gdnf (glial cell line derived neurotrophic factor): Gdnf<tm1Rosl>/Gdnf<tm1Rosl> PMID:16600854; Gdnf<tm1Rosl>/Gdnf<tm1Rosl> PMID:12372284
- Gfra1 (glial cell line derived neurotrophic factor family receptor alpha 1): Gfra1<tm1Rosl>/Gfra1<tm1Rosl> PMID:12372284
- Ighmbp2 (immunoglobulin mu DNA binding protein 2): Ighmbp2<nmd-2J>/Ighmbp2<nmd-2J> PMID:7749225; Ighmbp2<nmd-2J>/Ighmbp2<nmd-2J> PMID:15269181
- Kif21a (kinesin family member 21A): Kif21a<tm1.1Ece>/Kif21a<tm1.1Ece> PMID:24656932
- Musk (muscle, skeletal, receptor tyrosine kinase): Musk<tm1Gdy>/Musk<tm1Gdy> PMID:8653786
- Ngfr (nerve growth factor receptor (TNFR superfamily, member 16)): Ngfr<tm1Jae>/Ngfr<tm1Jae> PMID:15126035
- Ntf3 (neurotrophin 3): Ntf3<tm1Jae>/Ntf3<tm1Jae> PMID:7514502; Ntf3<tm1Jae>/Ntf3<tm1Jae> PMID:15126035
- Ntf5 (neurotrophin 5): Ntf5<tm1Par>/Ntf5<tm1Par> PMID:10681461
- pma (peroneal muscular atrophy): pma/pma PMID:3948960
- Ret (ret proto-oncogene): Ret<tm1.1Kln>/Ret<tm1.1Kln> PMID:16600854
- Scyl1 (SCY1-like 1 (S. cerevisiae)): Scyl1<mdf>/Scyl1<mdf> PMID:7595654
- Ss18l1 (SS18, nBAF chromatin remodeling complex subunit like 1): Ss18l1<em1Zqi>/Ss18l1<em1Zqi> PMID:30976389
- Top2b (topoisomerase (DNA) II beta): Top2b<tm1Jcw>/Top2b<tm1Jcw> PMID:10615047
- Unc5c (unc-5 netrin receptor C): Unc5c<rcmTg(Ucp)1.23Kz>/Unc5c<rcmTg(Ucp)1.23Kz> PMID:16723533

Further genes annotated to more specific terms (7):
- Chrng (cholinergic receptor, nicotinic, gamma polypeptide)
- Clp1 (CLP1, cleavage and polyadenylation factor I subunit)
- Cpeb4 (cytoplasmic polyadenylation element binding protein 4)
- Erbb2 (erb-b2 receptor tyrosine kinase 2)
- Lmnb1 (lamin B1)
- Srrm4 (serine/arginine repetitive matrix 4)
- Stac3 (SH3 and cysteine rich domain 3)

Phenotype: abnormal innervation pattern to muscle
any changes in the placement, morphology or number of sensory, sympathetic or motor nerves to targets in muscle
Identifier: MP:0001052
Synonyms: muscle innervation abnormalities
Parent terms: is a abnormal innervation
Child terms with annotated genes: abnormal phrenic nerve innervation pattern to diaphragm (11)
